Organism: Homo sapiens
Source: Harmonizome dataset HMDB Metabolites of Enzymes
Set type: metabolite
Association: protein-metabolite associations by manual literature curation
Measurement: association by literature curation

Genes (77):
- ABCB4 (ATP binding cassette subfamily B member 4)
- APOA5 (apolipoprotein A5)
- ARFGAP1 (ARF GTPase activating protein 1)
- ATP10A (ATPase phospholipid transporting 10A (putative))
- ATP10B (ATPase phospholipid transporting 10B (putative))
- ATP10D (ATPase phospholipid transporting 10D (putative))
- ATP11A (ATPase phospholipid transporting 11A)
- ATP11B (ATPase phospholipid transporting 11B (putative))
- ATP11C (ATPase phospholipid transporting 11C (ATP11C blood group))
- ATP8A1 (ATPase phospholipid transporting 8A1)
- ATP8A2 (ATPase phospholipid transporting 8A2)
- ATP8B1 (ATPase phospholipid transporting 8B1)
- ATP8B2 (ATPase phospholipid transporting 8B2)
- ATP8B3 (ATPase phospholipid transporting 8B3)
- ATP8B4 (ATPase phospholipid transporting 8B4 (putative))
- ATP9A (ATPase phospholipid transporting 9A)
- BDH1 (3-hydroxybutyrate dehydrogenase 1)
- CEPT1 (choline/ethanolamine phosphotransferase 1)
- CHKA (choline kinase alpha)
- CHPT1 (choline phosphotransferase 1)
- CLC (Charcot-Leyden crystal galectin)
- LCAT (lecithin-cholesterol acyltransferase)
- LPCAT1 (lysophosphatidylcholine acyltransferase 1)
- LPCAT2 (lysophosphatidylcholine acyltransferase 2)
- LPCAT3 (lysophosphatidylcholine acyltransferase 3)
- LRAT (lecithin retinol acyltransferase)
- LYPLA1 (lysophospholipase 1)
- LYPLA2 (lysophospholipase 2)
- MOGAT2 (monoacylglycerol O-acyltransferase 2)
- PCTP (phosphatidylcholine transfer protein)
- PCYT1A (phosphate cytidylyltransferase 1A, choline)
- PCYT1B (phosphate cytidylyltransferase 1B, choline)
- PEBP1 (phosphatidylethanolamine binding protein 1)
- PEBP4 (phosphatidylethanolamine binding protein 4)
- PEMT (phosphatidylethanolamine N-methyltransferase)
- PITPNA (phosphatidylinositol transfer protein alpha)
- PITPNB (phosphatidylinositol transfer protein beta)
- PITPNM1 (phosphatidylinositol transfer protein membrane associated 1)
- PITPNM2 (phosphatidylinositol transfer protein membrane associated 2)
- PITPNM3 (PITPNM family member 3)
- PLA2G10 (phospholipase A2 group X)
- PLA2G12A (phospholipase A2 group XIIA)
- PLA2G12B (phospholipase A2 group XIIB)
- PLA2G15 (phospholipase A2 group XV)
- PLA2G1B (phospholipase A2 group IB)
- PLA2G2A (phospholipase A2 group IIA)
- PLA2G2C (phospholipase A2 group IIC)
- PLA2G2D (phospholipase A2 group IID)
- PLA2G2E (phospholipase A2 group IIE)
- PLA2G2F (phospholipase A2 group IIF)
- PLA2G3 (phospholipase A2 group III)
- PLA2G4A (phospholipase A2 group IVA)
- PLA2G4B (phospholipase A2 group IVB)
- PLA2G4C (phospholipase A2 group IVC)
- PLA2G4D (phospholipase A2 group IVD)
- PLA2G4E (phospholipase A2 group IVE)
- PLA2G4F (phospholipase A2 group IVF)
- PLA2G5 (phospholipase A2 group V)
- PLA2G6 (phospholipase A2 group VI)
- PLB1 (phospholipase B1)
- PLCD3 (phospholipase C delta 3)
- PLD1 (phospholipase D1)
- PLD2 (phospholipase D2)
- PLD3 (phospholipase D family member 3)
- PLD4 (phospholipase D family member 4)
- PLD6 (phospholipase D family member 6)
- PLSCR1 (phospholipid scramblase 1)
- PLSCR2 (phospholipid scramblase 2)
- PLSCR3 (phospholipid scramblase 3)
- PLSCR4 (phospholipid scramblase 4)
- PLSCR5 (phospholipid scramblase family member 5)
- PLTP (phospholipid transfer protein)
- PNPLA6 (patatin like domain 6, lysophospholipase)
- PTDSS1 (phosphatidylserine synthase 1)
- SCGB1A1 (secretoglobin family 1A member 1)
- SGMS1 (sphingomyelin synthase 1)
- SGMS2 (sphingomyelin synthase 2)

Set: PC(18:3(6Z,9Z,12Z)/20:5(5Z,8Z,11Z,14Z,17Z))
Link: http://www.hmdb.ca/metabolites/HMDB08182
